# Broad eyebrow

Organism: Homo sapiens
Source: Human Phenotype Ontology gene annotations

Regional increase in the width (height) of the eyebrow.

Genes with this phenotype in their diseases (29):
- ACTB (actin beta): ACTB-associated syndromic thrombocytopenia (OMIM:620475, 4/6)
- AFG2A (AAA ATPase AFG2A): Microcephaly-intellectual disability-sensorineural hearing loss-epilepsy-abnormal muscle tone syndrome (ORPHA:457351, occasional)
- BPTF (bromodomain PHD finger transcription factor): neurodevelopmental disorder with dysmorphic facies and distal limb anomalies (OMIM:617755, 2/10)
- CHD1 (chromodomain helicase DNA binding protein 1): Pilarowski-Bjornsson syndrome (OMIM:617682, 2/5)
- CREBBP (CREB binding lysine acetyltransferase): Rubinstein-Taybi syndrome due to CREBBP mutations (OMIM:180849, 6/6)
- EIF5A (eukaryotic translation initiation factor 5A): Faundes-Banka syndrome (OMIM:619376, 5/7)
- EP300 (EP300 lysine acetyltransferase): Rubinstein-Taybi syndrome due to CREBBP mutations (OMIM:180849, 6/6)
- FBXO11 (F-box protein 11): intellectual developmental disorder with dysmorphic facies and behavioral abnormalities (OMIM:618089, 1/20)
- FRA10AC1 (FRA10A associated CGG repeat 1): neurodevelopmental disorder with growth retardation, dysmorphic facies, and corpus callosum abnormalities (OMIM:620113, 1/5)
- GTF3C3 (general transcription factor IIIC subunit 3): neurodevelopmental disorder with dysmorphic facies, brain anomalies, and seizures (OMIM:621201, 1/12)
- HERC1 (HECT and RLD domain containing E3 ubiquitin protein ligase family member 1): Megalencephaly-severe kyphoscoliosis-overgrowth syndrome (ORPHA:457359, very frequent)
- MAB21L1 (mab-21 like 1): Cerebello-oculo-facio-genital syndrome (ORPHA:495875, very frequent)
- MAF (MAF bZIP transcription factor): Ayme-Gripp syndrome (OMIM:601088, 8/15)
- MAN1B1 (mannosidase alpha class 1B member 1): Rafiq syndrome (OMIM:614202, 3/10)
- MAPK1 (mitogen-activated protein kinase 1): Noonan syndrome 13 (OMIM:619087, 1/7)
- POLA1 (DNA polymerase alpha 1, catalytic subunit): X-linked reticulate pigmentary disorder (OMIM:301220, 2/2)
- POLR3A (RNA polymerase III subunit A): Wiedemann-Rautenstrauch syndrome (OMIM:264090, very rare)
- PPFIA3 (PPFI scaffold protein A3): PPFIA3-related neurodevelopmental disorder (OMIM:621122, 1/1)
- PYCR2 (pyrroline-5-carboxylate reductase 2): PYCR2-related microcephaly-progressive leukoencephalopathy (ORPHA:481152, occasional)
- RERE (arginine-glutamic acid dipeptide repeats): RERE-related neurodevelopmental syndrome (ORPHA:494344, occasional); neurodevelopmental disorder with or without anomalies of the brain, eye, or heart (OMIM:616975, 2/10)
- RMP64 (ribonuclease MRP subunit p64): anauxetic dysplasia 3 (OMIM:618853, 3/3)
- SIN3A (SIN3 transcription regulator family member A): 15q24 microdeletion syndrome (ORPHA:94065, frequent)
- SLC35C1 (solute carrier family 35 member C1): Leukocyte adhesion deficiency type II (ORPHA:99843, occasional)
- SON (SON DNA and RNA binding protein): ZTTK syndrome (OMIM:617140, 1/7)
- SPTBN1 (spectrin beta, non-erythrocytic 1): developmental delay, impaired speech, and behavioral abnormalities (OMIM:619475, 1/29)
- TRMT1 (tRNA methyltransferase 1): intellectual developmental disorder, autosomal recessive 68 (OMIM:618302, 2/5)
- TTC5 (tetratricopeptide repeat domain 5): neurodevelopmental disorder with cerebral atrophy and variable facial dysmorphism (OMIM:619244, 2/8)
- ZEB2 (zinc finger E-box binding homeobox 2): Mowat-Wilson syndrome (OMIM:235730); Mowat-Wilson syndrome due to monosomy 2q22 (ORPHA:261537, frequent); Mowat-Wilson syndrome due to a ZEB2 point mutation (ORPHA:261552, frequent)
- ZFX (zinc finger protein X-linked): intellectual developmental disorder, X-linked, syndromic 37 (OMIM:301118, 8/18)

Further genes annotated to more specific terms (3):
- KMT2A (lysine methyltransferase 2A)
- CASP2 (caspase 2)
- DDB1 (damage specific DNA binding protein 1)

Identifier: HP:0011229
Synonyms: Broad eyebrows; Flared eyebrow; Increased vertical height of eyebrow; Increased vertical thickness of eyebrow
Parent terms: is a Abnormal eyebrow morphology
Child terms with annotated genes: Broad lateral eyebrow (3); Broad medial eyebrow (1)
